Organism: Canis lupus familiaris
Source: Gene Ontology annotations
Aspect: biological process
Evidence codes: IBA biological aspect of ancestor; IEA electronic annotation

Genes annotated directly (4):
- FEN1 (flap structure-specific endonuclease 1): involved in, IBA
- TOP3A (DNA topoisomerase III alpha): involved in, IBA; IEA
- EXO1 (exonuclease 1): involved in, IBA; IEA
- TOP3B (DNA topoisomerase III beta): involved in, IBA; IEA

Genes annotated directly: involved in, IEA (33):
- A0A8I3NBB6
- A0A8I3NG29
- BLM (BLM RecQ like helicase)
- ERCC1 (ERCC excision repair 1, endonuclease non-catalytic subunit)
- EXD2 (exonuclease 3'-5' domain containing 2)
- GIN1 (gypsy retrotransposon integrase 1)
- IHO1 (interactor of HORMAD1 1)
- LIG1 (DNA ligase 1)
- LIG3 (DNA ligase 3)
- LIG4 (DNA ligase 4)
- LOC119880046 (RAD52 motif-containing protein 1-like)
- MEI4 (meiotic double-stranded break formation protein 4)
- MUS81 (MUS81 structure-specific endonuclease subunit)
- NSMCE4A (NSE4 homolog A, SMC5-SMC6 complex component)
- PIF1 (PIF1 5'-to-3' DNA helicase)
- RAD50 (RAD50 double strand break repair protein)
- RAD51 (RAD51 recombinase)
- RAD51C (RAD51 paralog C)
- RAD52 (RAD52 homolog, DNA repair protein)
- RAG2
- RECQL (RecQ like helicase)
- RECQL4 (RecQ like helicase 4)
- RECQL5 (RecQ like helicase 5)
- RPA1 (replication protein A1)
- RPA2 (replication protein A2)
- RPA3 (replication protein A3)
- RTEL1 (regulator of telomere elongation helicase 1)
- SLX1A (structure-specific endonuclease subunit SLX1A)
- SUPV3L1 (Suv3 like RNA helicase)
- THAP9 (THAP domain containing 9)
- WRN (WRN RecQ like helicase)
- XRCC4 (X-ray repair cross complementing 4)
- XRCC5 (X-ray repair cross complementing 5)

Further genes annotated to more specific terms (136):
- A0A8I3N126
- A0A8I3NB52
- A0A8I3P6F9
- A0A8I3Q3D9
- ANKLE1 (ankyrin repeat and LEM domain containing 1)
- AP5S1 (adaptor related protein complex 5 subunit sigma 1)
- AP5Z1 (adaptor related protein complex 5 subunit zeta 1)
- ASTE1 (asteroid homolog 1)
- ATM (ATM serine/threonine kinase)
- AUNIP (aurora kinase A and ninein interacting protein)
- BATF (basic leucine zipper ATF-like transcription factor)
- BRCA1 (BRCA1 DNA repair associated)
- BRD9 (bromodomain containing 9)
- BRIP1 (BRCA1 interacting helicase 1)
- BRME1 (break repair meiotic recombinase recruitment factor 1)
- C14orf39
- C1orf146
- CCNB1IP1 (cyclin B1 interacting protein 1)
- CD40LG (CD40 ligand)
- CDC45 (cell division cycle 45)
- CDC7 (cell division cycle 7)
- CENPS (centromere protein S)
- CENPX (centromere protein X)
- CHD4 (chromodomain helicase DNA binding protein 4)
- CNTD1 (cyclin N-terminal domain containing 1)
- CYREN (cell cycle regulator of NHEJ)
- DMC1 (DNA meiotic recombinase 1)
- EME1 (essential meiotic structure-specific endonuclease 1)
- ERCC4 (ERCC excision repair 4, endonuclease catalytic subunit)
- EXOSC6 (exosome component 6)
- FANCB (FA complementation group B)
- FANCD2 (FA complementation group D2)
- FANCM (FA complementation group M)
- FBH1 (F-box DNA helicase 1)
- FIGNL1 (fidgetin like 1)
- FIRRM
- GEN1 (GEN1 Holliday junction 5' flap endonuclease)
- GINS2 (GINS complex subunit 2)
- GINS4 (GINS complex subunit 4)
- HDAC10 (histone deacetylase 10)
- HELLS (helicase, lymphoid specific)
- HELQ (helicase, POLQ like)
- HFM1 (helicase for meiosis 1)
- HMGB1 (high mobility group box 1)
- HROB
- HTATSF1 (HIV-1 Tat specific factor 1)
- HUS1 (HUS1 checkpoint clamp component)
- INIP (INTS3 and NABP interacting protein)
- INO80 (INO80 complex ATPase subunit)
- INTS3 (integrator complex subunit 3)
- KAT5 (lysine acetyltransferase 5)
- LOC119877459 (checkpoint protein HUS1)
- MBTD1 (mbt domain containing 1)
- MCM2 (minichromosome maintenance complex component 2)
- MCM3 (minichromosome maintenance complex component 3)
- MCM4 (minichromosome maintenance complex component 4)
- MCM5 (minichromosome maintenance complex component 5)
- MCM6 (minichromosome maintenance complex component 6)
- MCM7 (minichromosome maintenance complex component 7)
- MCM8
- MCM9
- MCMDC2 (minichromosome maintenance domain containing 2)
- MEIOB (meiosis specific with OB-fold)
- MMS22L (MMS22 like, DNA repair protein)
- MRE11 (MRE11 homolog, double strand break repair nuclease)
- MSH2 (mutS homolog 2)
- MSH3 (mutS homolog 3)
- MSH4 (mutS homolog 4)
- MSH5 (mutS homolog 5)
- NABP1 (nucleic acid binding protein 1)
- NABP2 (nucleic acid binding protein 2)
- NBN (nibrin)
- NFKBIZ (NFKB inhibitor zeta)
- NIPBL (NIPBL cohesin loading factor)
- NSMCE1 (NSE1 homolog, SMC5-SMC6 complex component)
- NSMCE2 (NSE2 (MMS21) homolog, SMC5-SMC6 complex SUMO ligase)
- NUCKS1 (nuclear casein kinase and cyclin dependent kinase substrate 1)
- PALB2 (partner and localizer of BRCA2)
- PGBD5 (piggyBac transposable element derived 5)
- POLL (DNA polymerase lambda)
- POLN (DNA polymerase nu)
- POLQ (DNA polymerase theta)
- PPP4C (protein phosphatase 4 catalytic subunit)
- PRKDC (protein kinase, DNA-activated, catalytic subunit)
- PSMC3IP (PSMC3 interacting protein)
- PSMD14 (proteasome 26S subunit, non-ATPase 14)
- RAD21 (RAD21 cohesin complex component)
- RAD21L1 (RAD21 cohesin complex component like 1)
- RAD51AP1 (RAD51 associated protein 1)
- RAD51B (RAD51 paralog B)
- RAD51D (RAD51 paralog D)
- RAD54B (RAD54 homolog B)
- RAD54L (RAD54 like)
- RAG1
- RBBP8 (RB binding protein 8, endonuclease)
- REV3L (REV3 like, DNA directed polymerase zeta catalytic subunit)
- RFWD3 (ring finger and WD repeat domain 3)
- RHNO1 (RAD9-HUS1-RAD1 interacting nuclear orphan 1)
- RMI2 (RecQ mediated genome instability 2)
- RNF138 (ring finger protein 138)
- RNF169 (ring finger protein 169)
- RNF212 (ring finger protein 212)
- RNF212B (ring finger protein 212B)
- SAMHD1 (SAM and HD domain containing deoxynucleoside triphosphate triphosphohydrolase 1)
- SANBR (SANT and BTB domain regulator of CSR)
- SEM1 (SEM1 26S proteasome subunit)
- SFR1
- SLX4 (SLX4 structure-specific endonuclease subunit)
- SMC2 (structural maintenance of chromosomes 2)
- SMC5 (structural maintenance of chromosomes 5)
- SMC6 (structural maintenance of chromosomes 6)
- SNRNP200 (small nuclear ribonucleoprotein U5 subunit 200)
- SPIDR (scaffold protein involved in DNA repair)
- SPO11 (SPO11 initiator of meiotic double strand breaks)
- SWI5
- SWSAP1 (SWIM-type zinc finger 7 associated protein 1)
- SYCE3 (synaptonemal complex central element protein 3)
- SYCP1 (synaptonemal complex protein 1)
- TCF3 (transcription factor 3)
- TEP1 (telomerase associated protein 1)
- TEX11 (testis expressed 11)
- TONSL (tonsoku like, DNA repair protein)
- TOP2A (DNA topoisomerase II alpha)
- TOP2B (DNA topoisomerase II beta)
- TOPBP1 (DNA topoisomerase II binding protein 1)
- TRIP13 (thyroid hormone receptor interactor 13)
- WDR48 (WD repeat domain 48)
- XRCC1 (X-ray repair cross complementing 1)
- XRCC2 (X-ray repair cross complementing 2)
- XRCC3 (X-ray repair cross complementing 3)
- YY1 (YY1 transcription factor)
- ZCWPW1 (zinc finger CW-type and PWWP domain containing 1)
- ZFYVE26 (zinc finger FYVE-type containing 26)
- ZGRF1 (zinc finger GRF-type containing 1)
- ZMYND8 (zinc finger MYND-type containing 8)
- ZSWIM7 (zinc finger SWIM-type containing 7)

GO term: DNA recombination
Any process in which a new genotype is formed by reassortment of genes resulting in gene combinations different from those that were present in the parents. In eukaryotes genetic recombination can occur by chromosome assortment, intrachromosomal recombination, or nonreciprocal interchromosomal recombination. Interchromosomal recombination occurs by crossing over. In bacteria it may occur by genetic transformation, conjugation, transduction, or F-duction.
Identifier: GO:0006310
Parent terms: is a DNA metabolic process
Child terms with annotated genes: recombinational repair (105); mitotic recombination (15); DNA transposition (3); somatic cell DNA recombination (17); homologous recombination (44); DNA strand invasion (5); resolution of DNA recombination intermediates (6)
